mitotic nuclear division
Mus musculus, Gene Ontology annotations

A mitotic cell cycle process comprising the steps by which the nucleus of a eukaryotic cell divides; the process involves condensation of chromosomal DNA into a highly compacted form. Canonically, mitosis produces two daughter nuclei whose chromosome complement is identical to that of the mother cell.

Identifier: GO:0140014
Synonyms: mitosis
Parent terms: is a nuclear division; is a mitotic cell cycle process
Child terms with annotated genes: mitotic sister chromatid segregation (145); mitotic centrosome separation (5); exit from mitosis (15); mitotic nuclear membrane organization (5)
Aspect: biological process
Evidence codes: IBA biological aspect of ancestor; IEA electronic annotation; IMP mutant phenotype; ISO sequence orthology; ISS sequence or structural similarity

Genes annotated directly (4):
- Ccdc86 (coiled-coil domain containing 86): involved in, ISS; IEA; ISO
- Klhdc8b (kelch domain containing 8B): involved in, ISS; IBA; IEA; ISO
- Smpd3 (sphingomyelin phosphodiesterase 3, neutral): acts upstream of or within, IMP PMID:20352118
- Usp16 (ubiquitin specific peptidase 16): involved in, IEA

Further genes annotated to more specific terms (164):
1700009N14Rik, Aaas, Abraxas1, Abraxas2, Akap8, Akap8l, Ankle2, Ankrd53, Arhgap33os, Arhgef10, Atf6b, Aurka, Aurkb, Banf1, Bccip, Becn1, Birc5, Brox, Ccdc61, Ccdc66, Ccnb1, Cdc20, Cdc23, Cdca8, Cdt1,
Cenpa, Cenpc1, Cenpe, Cenpi, Cep192, Champ1, Chek2, Chmp1a, Chmp1b, Chmp2a, Chmp2b, Chmp3, Chmp4b, Chmp4c, Chmp5, Chmp6, Chmp7, Cit, Ckap2l, Clasp1, Clasp2, Cltc, Ctdp1, Cul3, Dctn2,
Dis3l2, Eml3, Eml4, Eps8, Espl1, Flna, Golga2, H3f3c, Incenp, Ino80, Kansl1, Kansl3, Kat2b, Kat5, Katnb1, Khdc3, Kif11, Kif14, Kif15, Kif18a, Kif18b, Kif22, Kif23, Kif2a, Kif2c,
Kif3b, Kif4, Kifc1, Kifc5b, Klhl22, Knl1, Knstrn, Kntc1, Kpnb1, Lsm14a, Mad1l1, Mad2l1, Map10, Map9, Mapre1, Mis12, Misp, Mybl2, Mzt1, Ncapd2, Ncapd3, Ncapg, Ncapg2, Ncaph, Ncaph2,
Ndc80, Nde1, Ndel1, Nek2, Nfia, Nfib, Nfix, Nipbl, Nsl1, Nudc, Nuf2, Nup62, Nusap1, Phf13, Pibf1, Pinx1, Plk1, Poldip2, Ppp2r1a, Ppp2r2d, Prc1, Prickle1, Psrc1, Rab11a, Racgap1,
Ran, Rangrf, Rasl2-9, Reep3, Reep4, Rhoa, Rpl24, Rrs1, Seh1l, Sirt1, Ska1, Ska2, Ska3, Smc1a, Smc2, Smc3, Smc4, Snhg15, Spag5, Spast, Spdl1, Spice1, Stag1, Stag2, Tex14,
Tpx2, Ttk, Tubg1, Tubg2, Ube2c, Ube2s, Uhrf1, Vps4a, Vps4b, Wapl, Wrap73, Zfp207, Zw10, Zwint
